Organism: Homo sapiens
Source: Probes & Drugs

Targets (5):
- ERVW-4 (endogenous retrovirus group W member 4): biochemical pActivity 5.58
- GAG-POL: inhibitor
- POLB (DNA polymerase beta): biochemical pActivity 5.85
- RPL7 (ribosomal protein L7): inhibitor
- TK1 (thymidine kinase 1): inhibitor

Compound: Thymidine 5'-triphosphate
